# ferroxidase activity

Organism: Dictyostelium discoideum
Source: Gene Ontology annotations
Aspect: molecular function
Evidence codes: IEA electronic annotation

Catalysis of the reaction: 4 Fe2+ + 4 H+ + O2 = 4 Fe3+ + 2 H2O.

Genes annotated directly (1):
- fxn (hypothetical protein): enables, IEA

Identifier: GO:0004322
Parent terms: is a oxidoreductase activity, acting on metal ions, oxygen as acceptor
